Organism: Homo sapiens
Source: Enrichr library BioPlex 2017
Set type: proteins that physically interact with the named protein or belong to its complex
Resource: http://bioplex.hms.harvard.edu/

Genes (12):
BSG, CD79B, DTNBP1, EIPR1, EXOC1, FPR2, SLC39A9, SNAP29, VPS51, VPS52, VPS53, VPS54

Set: CCDC132
